Organism: Xenopus tropicalis
Source: Gene Ontology annotations
Aspect: cellular component
Evidence codes: IBA biological aspect of ancestor; IEA electronic annotation; ISS sequence or structural similarity

Genes annotated directly (2):
- fmr1 (fragile X messenger ribonucleoprotein 1): located in, ISS; IEA
- ctnna2 (catenin alpha 2): located in, ISS; IEA

Genes annotated directly: located in, IEA (47):
abr, alcam, atat1, atl1, atoh1, atoh7, bace1, bcar1, bcr, camk2a, clcn2, ctnna1, dhx36, dscam, dst, elavl4, fam168b, flrt3, gars1, gper1, htr2a, ighmbp2, il1rapl1, kcnab2, kcnk4,
kif21a, kif21b, klhl24, lrp2, mapk8ip3, mycbp2, n4bp3, nedd9, ngdn, oprm1, palld, palm, psen1, ptprd, scn1b, septin8, shtn1, slc38a7, slc6a3, tenm3, th, zpr1

Genes annotated directly: located in, IEA | is active in, IBA (9):
nrcam, nefl, nefm, adgrl3, kcna4, nefh, nfasc, kcnb1, l1cam

Genes annotated directly: is active in, IBA (82):
actg1, adgrl1, boc, bsg, bsn, cacna1d, calcr, cck, chl1, cntn1, cntn2, cntn4, cntn5, comt, comt.2, dctn1, dscaml1, fbxw8, fez1, fez2, gsk3a, gsk3b, hcn1, hcn2, hcn4,
htt, igf1r, insr, insrr, LOC100135405, LOC100487899, LOC100496796, LOC100497338, LOC105946696, LOC108645831, LOC116408571, LOC116408943, LOC116408944, map2, map4, mapt, mdga1, mdga2, myot, ncam1, ncam2, nexn, nptn, nrp1, nrp2,
ntrk1, ntrk2, ntrk3, pclo, prph, rap1gap2, ret, ror1, ror2, rufy3, sdk2, sema3a, slc5a7, slc6a2, slc8a1, slc8a2, slc8a3, spg11, ssna1, syt1, syt11, syt13, syt2, syt4, syt5,
syt7, syt8, th2, tmem108, unc80, vim, XB5944457

Further genes annotated to more specific terms (67):
abitram, ankrd16, ankrd55, ap3d1, calb1, calb2, cdh8, cdk5, cdk5r1, cdk5r2, cobl, cplx1, cplx2, cplx4, cyth1, dbn1, dpysl2, dpysl3, eps8, ermn, exoc3, exoc4, exoc8, fkbp15, fscn1,
gap43, kcna1, kcna2, kcnab1, kcnc1, kcnc2, kcnc4, lamp5, lman1l, LOC100497714, LOC100498128, LOC101732756, LOC108645698, myo10.2, myo9a, napa, napb, nav1, ncmap, nmu, npff, ophn1, prss12, scgn, slc18a1,
slc18a1.3, slc18a1.4, slc18a1.5, slc18a1.7, slc18a1.8, slc18a2, slc18a3, snca, sncb, sncg, stmn2, tenm2, unc13a, unc13b, unc13c, XB5845204, zfyve27

GO term: axon
The long process of a neuron that conducts nerve impulses, usually away from the cell body to the terminals and varicosities, which are sites of storage and release of neurotransmitter.
Identifier: GO:0030424
Parent terms: is a neuron projection
Child terms with annotated genes: axon hillock (1); main axon (9); distal axon (72)
